Cell type: Dark zone cell, Germinal center, Lymphoma
Species: Homo sapiens
Database: CellMarker 2.0
Papers: Single-cell analysis of germinal-center B cells informs on lymphoma cell of origin and outcome. The Journal of experimental medicine 2020 (PMID 32603407)
Tissue: Germinal center
Condition: Lymphoma

Marker genes (3):
- CXCR4 (C-X-C motif chemokine receptor 4): experiment (PMID 32603407)
- AICDA (activation induced cytidine deaminase): experiment (PMID 32603407)
- FOXP1 (forkhead box P1): experiment (PMID 32603407)
